arteritis
Mus musculus, Mouse Genome Informatics, Mammalian Phenotype annotations of single-gene genotypes

inflammation of the walls of arteries, usually as a result of infection or autoimmune response

Identifier: MP:0010138
Synonyms: arterial inflammation
Parent terms: is a blood vessel inflammation
Child terms with annotated genes: aortitis (5)

Genes whose perturbation gives this phenotype (8):
- Tk1 (thymidine kinase 1): Tk1<tm1Vnd>/Tk1<tm1Vnd> PMID:12559842
- Pip (prolactin induced protein): Pip<tm1Myal>/Pip<tm1Myal> PMID:20052012
- Ifngr1 (interferon gamma receptor 1): Ifngr1<tm1Agt>/Ifngr1<tm1Agt> PMID:9687534
- Lpo (lactoperoxidase): Lpo<em1Zlu>/Lpo<em1Zlu> PMID:34127712
- Mtap (methylthioadenosine phosphorylase): Mtap<Gt(RRK081)Byg>/Mtap<+> PMID:17534888
- Ssbp2 (single-stranded DNA binding protein 2): Ssbp2<tm1Lana>/Ssbp2<tm1Lana> PMID:20348955
- Chd2 (chromodomain helicase DNA binding protein 2): Chd2<Gt(RRBO46)Byg>/Chd2<+> PMID:19137022
- Tusc2 (tumor suppressor 2, mitochondrial calcium regulator): Tusc2<tm1Avi>/Tusc2<tm1Avi> PMID:17318811; Tusc2<tm1Avi>/Tusc2<+> PMID:17318811; Tusc2<tm1Avi>/Tusc2<tm1Avi> PMID:28351997

Further genes annotated to more specific terms (3):
Il1rn, Timp3, Fbn1
